Perinuclear antineutrophil antibody positivity
Homo sapiens, Human Phenotype Ontology gene annotations

The presence of autoantibodies in the serum that react against proteins predominantly expressed in perinuclear region of neutrophils.

Identifier: HP:0032229
Synonyms: p-ANCA positivity
Parent terms: is a Antineutrophil antibody positivity
Child terms with annotated genes: Anti-myeloperoxidase antibody positivity (9)

Genes with this phenotype in their diseases (4):
- DEF6 (DEF6 guanine nucleotide exchange factor): immunodeficiency 87 and autoimmunity (OMIM:619573, 2/7)
- ARPC1B (actin related protein 2/3 complex subunit 1B): platelet abnormalities with eosinophilia and immune-mediated inflammatory disease (OMIM:617718, 3/3)
- DNASE1L3 (deoxyribonuclease 1L3): autosomal systemic lupus erythematosus type 16 (OMIM:614420, 11/17)
- BACH2 (BACH transcriptional regulator 2): immunodeficiency 60 (OMIM:618394, 1/3)

Further genes annotated to more specific terms (9):
- PRTN3 (proteinase 3)
- HLA-DPA1 (major histocompatibility complex, class II, DP alpha 1)
- HLA-DPB1 (major histocompatibility complex, class II, DP beta 1)
- CTLA4 (cytotoxic T-lymphocyte associated protein 4)
- CTNNB1 (catenin beta 1)
- PLD4 (phospholipase D family member 4)
- OAS2 (2'-5'-oligoadenylate synthetase 2)
- TRAF3 (TNF receptor associated factor 3)
- PTPN22 (protein tyrosine phosphatase non-receptor type 22)
